Organism: Xenopus tropicalis
Source: Alliance of Genome Resources disease annotations
Evidence codes: IEA electronic annotation

Associated genes (1):
- arv1 (ARV1 homolog, fatty acid homeostasis modulator): implicated via orthology, IEA based on ARV1 (Hsa), ARV1 (Sce)

Disease: developmental and epileptic encephalopathy 38
A developmental and epileptic encephalopathy characterized by onset of seizures between 4 and 7 months of age, severely impaired global development, hypotonia with poor head control, and visual inattention that has material basis in homozygous or compound heterozygous mutation in the ARV1 gene on chromosome 1q42.
Identifier: DOID:0080417
Synonyms: DEE38; early infantile epileptic encephalopathy 38; EIEE38; glycosylphosphatidylinositol biosynthesis defect 23; GPIBD23
Parent terms: is a early infantile epileptic encephalopathy; is a autosomal recessive disease; is a developmental and epileptic encephalopathy; is a Glycosylphosphatidylinositol Deficiency
